Phenotype: normal protein processing during vegetative growth
Species: Schizosaccharomyces pombe
Database: PomBase single-locus phenotype annotations
Description: A cellular process phenotype observed in the vegetative growth phase of the life cycle in which protein processing is normal (i.e. indistinguishable from wild type). Protein processing is any protein maturation process achieved by the cleavage of a peptide bond or bonds within a protein.
Identifier: FYPO:0001668
Parent terms: is a normal protein degradation during vegetative growth

Genes whose perturbation gives this phenotype (19):
- cdc48 (AAA family ATPase CDC48): cdc48-E725D (amino_acid_mutation, Not assayed or wild type, Western blot assay) PMID:28821619
- cpy1 (vacuolar carboxypeptidase Y): cpy1-G834R (amino_acid_mutation, Not assayed or wild type, Western blot assay) PMID:22083275; cpy1delta (deletion, Western blot assay) PMID:25803873
- dpp2 (dipeptidyl peptidase): dpp2delta (deletion, Western blot assay) PMID:25803873
- dsc2 (Dsc E3 ligase complex subunit Dsc2): dsc2-UBAtruncation (partial_amino_acid_deletion, Not assayed or wild type, Western blot assay) PMID:23760507
- kex1 (serine carboxypeptidase): kex1delta (deletion, Western blot assay) PMID:25803873
- krp1 (kexin): krp1-K81I,R82A,R102K (amino_acid_mutation, Not assayed or wild type, sodium dodecyl sulfate polyacrylamide gel electrophoresis) PMID:8879047; krp1-K81I,R82A,R102K (amino_acid_mutation, Not assayed or wild type, gel electrophoresis) PMID:9418887; krp1-R82A,R102K (amino_acid_mutation, Not assayed or wild type, sodium dodecyl sulfate polyacrylamide gel electrophoresis) PMID:8879047; 10 more
- mga2 (IPT/TIG ankyrin repeat-containing transcription regulator): mga2-K1059R,K1072R (amino_acid_deletion_and_mutation, Not assayed or wild type, Western blot assay) PMID:42562571; mga2-CTerm(105aa)Sj (fusion_or_chimera, Not assayed or wild type, Western blot assay) PMID:42562571; mga2-CTerm(80aa)Sj (fusion_or_chimera, Not assayed or wild type, Western blot assay) PMID:42562571; 1 more
- pgp1 (metallopeptidase Pgp1): pgp1delta (deletion, Western blot assay) PMID:25803873
- rbd2 (rhomboid protease Rbd2): rbd2-G246R (amino_acid_mutation, Overexpression, Western blot assay) PMID:27655872
- sck2 (serine/threonine protein kinase S6K family Sck2): sck2delta (deletion, Western blot assay) PMID:25803873
- slx8 (SUMO-targeted ubiquitin-protein ligase E3 Slx8): slx8-29 (unknown, Not assayed or wild type, Western blot assay) PMID:26221037
- sre2 (membrane-tethered transcription factor): sre2(1-491) (partial_amino_acid_deletion, Overexpression, Western blot assay) PMID:23729666; sre2(1-522) (partial_amino_acid_deletion, Overexpression, Western blot assay) PMID:23729666; sre2(1-422) (partial_amino_acid_deletion, Overexpression, Western blot assay) PMID:23729666
- ste24 (zinc metalloprotease Ste24): ste24delta (deletion, Western blot assay) PMID:25803873
- sty1 (mitogen-activated protein kinase Sty1): sty1delta (deletion, Western blot assay) PMID:25803873
- sxa1 (aspartic protease Sxa1): sxa1delta (deletion, Western blot assay) PMID:25803873
- sxa2 (serine carboxypeptidase Sxa2): sxa2delta (deletion, Western blot assay) PMID:25803873; sxa2-K309A,R310K (amino_acid_mutation, Not assayed or wild type, gel electrophoresis) PMID:10792724; sxa2-K309A (amino_acid_mutation, Not assayed or wild type, gel electrophoresis) PMID:10792724
- tor1 (TORC2 serine/threonine protein kinase Tor1): tor1delta (deletion, Western blot assay) PMID:25803873
- xpa1 (X-Pro dipeptidase): xpa1delta (deletion, Western blot assay) PMID:25803873
- yps1 (yapsin Yps1): yps1delta (deletion, Western blot assay) PMID:25803873
